Organism: Homo sapiens
Source: DSigDB
Evidence: text mining of abstracts

Genes named with it (7):
- CDT1 (chromatin licensing and DNA replication factor 1): PMID 23237347, 22899853, 22623266, 23205514, 23205514, 20332423
- CYP2C8 (cytochrome P450 family 2 subfamily C member 8): PMID 22745940, 24643635, 20814331, 22623266, 20599499, 21612749
- DDR2 (discoidin domain receptor tyrosine kinase 2): PMID 23842022, 21220416, 20682307, 23237061, 23341158
- INS (insulin): PMID 20568835, 24559194, 23559220, 22722501, 21474290, 24289084
- PRL (prolactin): PMID 20492853, 20429680, 19825908, 22358213, 20814331, 22947594
- TACR2 (tachykinin receptor 2): PMID 22214649, 21220416, 21869689, 23851570, 23851570, 22507762
- TNFRSF13C (TNF receptor superfamily member 13C): PMID 22494448, 21552311, 23842008, 23724438, 23341158

Compound: Paliperidone
